Gene set: TG(20:3(5Z,8Z,11Z)/22:0/20:5(5Z,8Z,11Z,14Z,17Z))
Species: Homo sapiens
Database: Harmonizome dataset HMDB Metabolites of Enzymes
Link: http://www.hmdb.ca/metabolites/HMDB50973
Set type: metabolite
Association: protein-metabolite associations by manual literature curation
Measurement: association by literature curation

Genes (34):
LIPG LIPF MOGAT1 MGLL CETP P4HB CPT1A APOB PNPLA4 LIPA CPT1B PNLIP DGAT2 PNLIPRP2 MOGAT3 MOGAT2 PNLIPRP1 PNPLA3 APOA5 LIPC CEL APOA1 APOE SLC27A1 LIPE
CD36 APOA4 PLB1 CES1 DGAT1 APOC3 MTTP CPT2 LPL
